Organism: Homo sapiens
Source: Gene Ontology annotations
Aspect: cellular component
Evidence codes: IBA biological aspect of ancestor; IEA electronic annotation; ISS sequence or structural similarity

Genes annotated directly (4):
- CHGA (chromogranin A): is active in, IBA | located in, ISS
- DNM1 (dynamin 1): located in, IEA
- CTSL (cathepsin L): located in, ISS; IEA
- CLU (clusterin): located in, IEA

Further genes annotated to more specific terms (10):
- SYT2 (synaptotagmin 2)
- SYT1 (synaptotagmin 1)
- SRI (sorcin)
- CYB561 (cytochrome b561)
- ATP8A1 (ATPase phospholipid transporting 8A1)
- SLC17A9 (solute carrier family 17 member 9)
- DBH (dopamine beta-hydroxylase)
- DNAJC5 (DnaJ heat shock protein family (Hsp40) member C5)
- ANXA7 (annexin A7)
- PENK (proenkephalin)

GO term: chromaffin granule
Specialized secretory vesicle found in the cells of adrenal glands and various other organs, which is concerned with the synthesis, storage, metabolism, and secretion of epinephrine and norepinephrine.
Identifier: GO:0042583
Parent terms: is a secretory granule
Child terms with annotated genes: chromaffin granule lumen (2); chromaffin granule membrane (9)
